# OBP4 (AT5G60850)

Organism: Arabidopsis thaliana
Source: AGRIS AtRegNet

Confirmed direct targets, PMID 25533953 (5):
- 4CL1 (4-coumarate:CoA ligase 1)
- CYP98A3 (cytochrome P450, family 98, subfamily A, polypeptide 3)
- HCT (hydroxycinnamoyl-CoA shikimate/quinate hydroxycinnamoyl transferase)
- PHB (Homeobox-leucine zipper family protein / lipid-binding START domain-containing protein)
- REV (Homeobox-leucine zipper family protein / lipid-binding START domain-containing protein)
